# decreased susceptibility to systemic lupus erythematosus

Organism: Mus musculus
Source: Mouse Genome Informatics, Mammalian Phenotype annotations of single-gene genotypes

reduced likelihood that an organism will develop inflammatory connective tissue symptoms characteristic of lupus including skin rash, arthritis and inflammation of different organs

Genes whose perturbation gives this phenotype (2):
- Coro1a (coronin, actin binding protein 1A): Coro1a<Lmb3-C57BL/6Scr>/Coro1a<Lmb3-C57BL/6Scr> PMID:17548658
- Dnase1 (deoxyribonuclease I): Dnase1<tm1Tmo>/Dnase1<tm1Tmo> PMID:15647342

Identifier: MP:0004802
Synonyms: decreased susceptibility to lupus; decreased susceptibility to SLE; increased resistance to lupus; increased resistance to SLE; increased resistance to systemic lupus erythematosus; reduced susceptibility to systemic lupus erythematosus
Parent terms: is a decreased susceptibility to autoimmune disorder
